GO term: N-acetylglucosamine 6-O-sulfotransferase activity
Species: Canis lupus familiaris
Database: Gene Ontology annotations
Description: Catalysis of the reaction: 3'-phosphoadenosine 5'-phosphosulfate + N-acetyl-D-glucosamine = adenosine 3',5'-bisphosphate + N-acetyl-D-glucosamine 6-sulfate.
Identifier: GO:0001517
Synonyms: N-acetylglucosamine 6-O-sulphotransferase activity
Parent terms: is a sulfotransferase activity
Aspect: molecular function
Evidence codes: IBA biological aspect of ancestor; IEA electronic annotation

Genes annotated directly: enables, IBA; IEA (6):
CHST1 CHST2 CHST3 CHST4 CHST7 LOC489707
